GO term: regulation of fungal-type cell wall (1->3)-alpha-glucan biosynthetic process
Species: Candidozyma auris
Database: Gene Ontology annotations
Description: Any process that modulates the frequency, rate or extent of the chemical reactions and pathways resulting in the formation of (1->3)-alpha glucans, compounds composed of glucose residues linked by (1->3)-alpha-D-glucosidic bonds, found in fungal-type cell walls, including those of ascospores.
Identifier: GO:0070610
Synonyms: regulation of fungal type cell wall 1,3-alpha-glucan biosynthetic process; regulation of fungal-type cell wall 1,3-alpha-glucan anabolism; regulation of fungal-type cell wall 1,3-alpha-glucan biosynthesis; regulation of fungal-type cell wall 1,3-alpha-glucan formation; regulation of fungal-type cell wall 1,3-alpha-glucan synthesis; regulation of fungal-type cell wall alpha-1,3-glucan anabolism
Parent terms: is a regulation of fungal-type cell wall biogenesis; is a regulation of cell wall (1->3)-alpha-glucan biosynthetic process
Regulates: regulates fungal-type cell wall (1->3)-alpha-glucan biosynthetic process
Aspect: biological process
Evidence codes: IEA electronic annotation

Genes annotated directly (2):
- B9J08_000288: acts upstream of or within, IEA
- RHO1 (Rho family GTPase RHO1): acts upstream of or within, IEA
